microRNA set: NONHSAG004904
Species: Homo sapiens
Database: miEAA, NPInter mature

microRNAs (1):
- hsa-miR-205-5p
